GO term: terminal button organization
Species: Sus scrofa
Database: Gene Ontology annotations
Description: A process that is carried out at the cellular level which results in the assembly, arrangement of constituent parts, or disassembly of a terminal button. A terminal button is the terminal inflated portion of the axon, containing the specialized apparatus necessary to release neurotransmitters.
Identifier: GO:0072553
Synonyms: bouton organization; presynaptic bouton organization; synaptic bouton organization; terminal bouton organization; terminal button organisation
Parent terms: is a presynapse organization
Aspect: biological process
Evidence codes: IEA electronic annotation

Genes annotated directly (1):
- NLGN1 (neuroligin 1): involved in, IEA
